# spermatogenic failure 32

Organism: Homo sapiens
Source: GenCC gene-disease validity submissions

Genes (1):
- SOHLH1 (spermatogenesis and oogenesis specific basic helix-loop-helix 1): strong (autosomal dominant, PanelApp Australia) PMID:16690745 PMID:20506135

Identifier: MONDO:0020855
